Organism: Mus musculus
Source: CellMarker 2.0
Tissue: Bone
Condition: normal

Marker genes (5):
- Acta2 (actin alpha 2, smooth muscle, aorta): reported as alphaSMA; experiment (PMID 24190076)
- Alcam (activated leukocyte cell adhesion molecule): reported as CD166; experiment (PMID 26080159)
- Cd44 (CD44 antigen): experiment (PMID 26080159)
- Eng (endoglin): reported as CD105; experiment (PMID 26080159)
- Nt5e (5' nucleotidase, ecto): reported as CD73; experiment (PMID 26080159)

Cell type: Mesenchymal progenitor cell, Bone
Cell Ontology: CL:0000134
Papers: Analysis of alphaSMA-labeled progenitor cell commitment identifies notch signaling as an important pathway in fracture healing. Journal of bone and mineral research : the official journal of the American 2013 (PMID 24190076) | Characterization of Reversibly Immortalized Calvarial Mesenchymal Progenitor Cells. The Journal of craniofacial surgery 2015 (PMID 26080159)
